# RMND1

Organism: Homo sapiens
Source: Harmonizome dataset Pathway Commons Protein-Protein Interactions
Set type: interacting protein
Association: protein-protein associations from low-throughput or high-throughput protein-protein interaction data
Measurement: association by data aggregation

required for meiotic nuclear division 1 homolog (S. cerevisiae). The protein encoded by this gene belongs to the evolutionary conserved sif2 family of proteins that share the DUF155 domain in common. This protein is thought to be localized in the mitochondria and involved in mitochondrial translation. Mutations in this gene are associated with combined oxidative phosphorylation deficiency-11. Alternatively spliced transcript variants have been found for this gene. [provided by RefSeq, Dec 2012] (NCBI Entrez Gene Database, 55005)

Genes (688):
CALM1, PHB2, PLA2G4B, IQGAP3, MAPK1, PITPNM1, MAPKAPK3, SEC22B, ARHGEF10L, RRAS2, COPB2, ADAM10, PPP2R1B, MAPK8IP3, TBC1D1, TRRAP, CSNK1D, SNX6, ERLIN1, VAC14, PCTP, GNAI3, EPB41L5, COG3, SMC4,
TM9SF1, GRB2, GLYR1, ZFYVE1, PLEKHA1, TBC1D17, GOLGA7, VTA1, DYNLL1, NEDD1, PGAM5, MAPRE1, SLC25A33, RAB19, IQGAP1, LAMP2, TJP2, STAG1, MYO6, WASHC2A, CLASP2, RAB3GAP2, ANXA9, LRP10, TPX2,
ATP6V0D1, FERMT1, ATG5, VAPB, TBC1D9B, XPOT, TRIM24, PSAP, PLS1, HSPA1B, PRKAA1, AP2A2, RAB8A, ATR, SNX9, LAMTOR3, NEK9, RAB21, STARD5, BIN1, SMC1A, EIF2B2, BAIAP2, ATP6V1B2, RHOT2,
STX12, SCP2, VPS4B, STX5, WASH2P, SMC3, ATP6V1C1, SCAMP1, GTPBP1, RAB35, RTN3, MTOR, SAR1A, EPB41L2, EIF2D, RSU1, ATP6V1H, LAMP1, WASHC4, STAT5A, TAP1, PLEK2, RABEP1, VPS25, KLC4,
RINT1, ASAH1, ZWINT, RANBP17, VPS11, VAMP3, MAPK14, WDFY1, STXBP2, PITPNB, ATP6V0C, ELMO3, SH3BP1, XPO4, AGK, TXLNG, USP9X, FRMPD3, EXOC4, ATP6V1A, OSBP, RAB17, KLC1, DYNC1LI1, DOP1B,
FGD3, MAP2K2, GOLPH3, SFT2D2, KHDRBS1, DOCK5, PLEKHA5, HGS, JAK1, CSNK2A2, GOSR1, CADPS2, PPP5C, BAZ1A, OSBPL3, SCFD1, APPL2, CENPV, EXOC3, ARHGEF2, PRKCD, SNX17, ERGIC2, ARAP3, AP3D1,
USH1C, CHMP6, SNX12, TBC1D4, SLC30A9, RHEB, PRKAG1, COPB1, GOPC, EPS8L2, CDK4, COG5, GOSR2, NRBP1, CPNE3, PPM1B, RB1, LRBA, VAMP8, IRF9, SCYL1, RAP1A, SCAMP2, RAB5C, DIDO1,
PPT1, MAP2K4, VPS36, GADD45GIP1, SHB, KIF1A, RIN1, NCSTN, PRKDC, SPTBN1, HCFC1, LGR5, CHMP2A, PTPN9, PLEKHA2, STAMBPL1, SFT2D3, RAB33B, SNX13, EXOC6, TSC1, NF2, EHD1, DNMBP, PTPN1,
STEAP3, CHD3, KIF20B, MAPKAPK2, CISD2, GNAI2, FLOT1, PLEKHF2, SCAMP3, ATP6V1G1, VPS18, RAB25, TRIM28, EIF2B3, BCAP29, ERBIN, VPS37B, SH2D3A, MYO7B, WLS, SNF8, TTI1, SWAP70, SEPTIN10, RALB,
TXLNA, TRAPPC4, CDK5, CLN5, STAM, WASL, ARHGAP17, PLA2G4A, ANXA3, HTT, CHP1, SNX15, WDFY3, FNBP1L, RABL6, VRK1, ARHGEF26, AP1S1, STX16, FLII, RABL3, UNC93B1, AHNAK, PICK1, DGKK,
ZW10, ERGIC3, ANXA1, TLN1, BLOC1S6, COPE, GNA11, STOML2, ASPSCR1, SNTB2, KIF11, RBX1, ACTN4, DNM2, MOSPD2, MVB12A, VAMP7, DCTN3, SNAPIN, MYOF, STX18, XPO7, AP1M2, VIPAS39, PDS5A,
PDS5B, SNAP29, SMAD4, STAT5B, SNX5, SEC61G, CUX1, RAP1GDS1, TMED1, DCTN2, SEC61A1, DYNC1LI2, ARL6IP1, CDC42, VPS33B, PPP4R3A, VPS29, ANXA7, TUBGCP2, VPS4A, PTK2B, MARK2, PLEC, ARL15, CALR,
CLCN7, PDCD6, RAB5A, NSMCE3, EPS8L3, EXOC1, AP2M1, PLEKHH1, PPP1R9B, ATM, RAP2B, NKIRAS2, CLPB, MAPK3, ITPK1, SNPH, ARCN1, ARF4, ONECUT1, MYH9, ARL5A, ARAP1, RABL2A, RPS6KA1, SELENBP1,
HIP1R, GRIPAP1, HOOK1, RAB9A, SGK3, ARFRP1, PHLDA3, SEL1L, EXOC7, REPS1, LANCL1, AP2A1, ABI1, GAA, RSF1, AP3M1, SEC23A, STX3, EXPH5, COPZ1, EIF2B4, ULK3, SEPTIN14, PDZD8, AP1G1,
CFL1, CHMP1B, GRTP1, EHD4, BCCIP, PMF1, TLN2, AP2B1, ARHGAP18, SHD, TEC, ACAP2, URGCP, OXSR1, DUSP3, VPS35, CNPY3, ARF1, TJP1, ARL2, CTSA, ARL8A, ECSIT, SEPTIN8, CHD4,
TMED10, HNF4A, RAB2A, LRCH4, ANXA4, ACOT11, SMC2, LGMN, STXBP3, ABR, ATG7, GPRC5A, BLOC1S4, DYNLRB1, DTNBP1, RACGAP1, SYNJ2BP, KIF2A, SNX2, RAPGEF4, TBC1D15, AP3B1, MAPK7, MCM2, ARHGAP35,
RAB5B, TNK1, GALC, PDCD4, RUFY1, CHMP1A, NUDC, ANAPC7, LMO7, USP8, COG4, SNX14, PLEKHG3, CDC23, ARL8B, GAPVD1, CLTA, COMMD3, PPP2R2A, CASK, ZFPL1, MAP2K3, VTI1A, GOLT1B, IPCEF1,
RIC8A, TOM1, PLEKHA7, TELO2, RACK1, EIF2B1, RAN, USO1, CHMP5, RAB3GAP1, CTNNB1, TNFAIP8, RAB6A, ANXA2, KLC2, ANKFY1, IQGAP2, PTK2, RIF1, UCHL3, DOCK1, ATG3, ROCK1, EIF2B5, RAB10,
ATP6V1E1, RPS6KA3, LIN7C, CSNK1A1, CDC42BPG, TBC1D10B, MOB1B, SNX27, RANBP1, VPS26A, DST, EXOC5, TSG101, CDK11A, GIGYF2, ARHGEF1, RPS6KA4, ANXA6, RABAC1, HLA-B, GOLPH3L, VPS33A, SEC31A, VPS51, UHRF1,
STAT3, KNTC1, CHEK1, EXOC8, PTP4A1, GNAS, TAP2, HAX1, NSF, AIDA, NEU1, AP3S1, PPP1CB, SEPTIN2, GNAQ, SH3GL2, TGFBRAP1, ATP6V1C2, SACM1L, RAB7A, LSG1, OSBPL11, ZWILCH, EXOC2, RHOF,
NAGLU, CAB39, PIN1, NRAS, PLIN3, RRAS, OSBPL10, TRAPPC3, ADRM1, HOOK2, CIB1, VPS16, NF1, TRAPPC5, SPC25, SNX8, SYNE2, RAB18, PITPNA, TP53BP2, TTC19, YKT6, VPS52, VPS28, CCDC50,
GNAI1, SCARB2, RAB43, SDF4, RASL11A, SPECC1L, TAGLN2, RAC1, NCAPG, STX7, PACSIN2, TAOK3, SEC61B, OSBPL8, GBF1, DYNC1I2, ANKRD11, SYK, ERGIC1, ARHGAP1, SMAD2, SEPTIN11, SNX3, HLA-C, EPHA2,
CNN2, DGKQ, SNAP23, SEPTIN7, TFRC, DIAPH1, STX17, CPLX1, CDC5L, VAPA, ANXA5, BLOC1S2, PRKAR2A, PPM1A, RHOT1, PCYOX1, GNB1, HIP1, STARD7, CACYBP, NAAA, YIF1A, SH3GLB2, RIMS1, MAP1S,
HAUS1, SKP1, MAPK13, CDC42SE2, SIGMAR1, GOLIM4, PPP1R7, LYN, GDI2, EGFR, STK39, RAB23, PIK3R4, BET1, ARL1, ARHGAP8, PHLDA2, GM2A, PRAF2, NAPG, RALA, MVP, NIBAN2, BCAP31, SCFD2,
PDCD6IP, CDC42BPB, BLOC1S5, STAT1, RPS6KA5, ARAF, CDIPT, ARFGEF1, CPNE1, RAB1A, CCND1, PIK3C2B, GSK3B, NUP50, RAB11B, TAOK1, MAPK8, PRKAB1, GBA1, EPHB2, RHOG, KIFC1, UBC, NEK6, FGD4,
ARFGEF2, SEPTIN9, CDK1, SCAMP4, MAD2L1, SH3GLB1, SNX7, ACSF2, VPS39, WASF2, STAT6, VPS45, SNX4, RHOA, STARD10, HAUS3, ANXA11, ILKAP, BLOC1S1, FLNB, ERBB3, IST1, RAB13, STK38, EPS8,
AKT1S1, CKAP5, FIG4, CLTC, VASP, PSEN1, RAB1B, DOCK6, CANX, RANGAP1, ARF6, KIF4A, NAPA, PTPN6, LEMD3, ERLIN2, ATP6V1D, VAV2, STX4, KIF5B, USE1, COPG1, PIK3R1, WASHC5, RAB20,
SNX1, PHB1, BAZ1B, PPP2CA, PKN2, DNM1L, DYNC1H1, ILK, BNIP1, MON2, PPP1CA, CTNND1, RAB14

Link: http://www.ncbi.nlm.nih.gov/gene/55005
